# potassium:chloride symporter activity

Organism: Drosophila melanogaster
Source: Gene Ontology annotations
Aspect: molecular function
Evidence codes: IBA biological aspect of ancestor; IDA direct assay; IEA electronic annotation

Enables the transfer of a solute or solutes from one side of a membrane to the other according to the reaction: K+(out) + Cl-(out) = K+(in) + Cl-(in).

Genes annotated directly (3):
- kcc (kazachoc): enables, IDA PMID:19884312; IEA; IBA
- CG10413 (uncharacterized protein): enables, IBA
- CG12773 (uncharacterized protein): enables, IBA

Further genes annotated to more specific terms (2):
- Ncc69 (sodium chloride cotransporter 69)
- NKCC (sodium potassium chloride cotransporter)

Identifier: GO:0015379
Parent terms: is a potassium ion transmembrane transporter activity; is a chloride:monoatomic cation symporter activity
Child terms with annotated genes: sodium:potassium:chloride symporter activity (2)
